# response to lipid hydroperoxide

Organism: Macaca mulatta
Source: Gene Ontology annotations
Aspect: biological process
Evidence codes: IEA electronic annotation

Any process that results in a change in state or activity of a cell or an organism (in terms of movement, secretion, enzyme production, gene expression, etc.) as a result of a lipid hydroperoxide stimulus. Lipid hydroperoxide is the highly reactive primary oxygenated products of polyunsaturated fatty acids.

Genes annotated directly (1):
- APOA4 (apolipoprotein A4): involved in, IEA

Further genes annotated to more specific terms (1):
- MGST1 (microsomal glutathione S-transferase 1)

Identifier: GO:0006982
Synonyms: response to LHPO
Parent terms: is a response to hydroperoxide; is a response to lipid
Child terms with annotated genes: cellular response to lipid hydroperoxide (1)
